# defense response to Gram-negative bacterium

Organism: Canis lupus familiaris
Source: Gene Ontology annotations
Aspect: biological process
Evidence codes: IBA biological aspect of ancestor; IEA electronic annotation; ISS sequence or structural similarity

Reactions triggered in response to the presence of a Gram-negative bacterium that act to protect the cell or organism.

Genes annotated directly (2):
- CST11 (cystatin 11): involved in, IEA; IBA
- UMOD (uromodulin): involved in, ISS

Genes annotated directly: involved in, IEA (30):
- GALP (galanin like peptide)
- RARRES2 (retinoic acid receptor responder 2)
- AQP1 (aquaporin 1)
- LYPD8 (LY6/PLAUR domain containing 8)
- NFKBIZ (NFKB inhibitor zeta)
- DEFB1 (defensin beta 1)
- SERPINE1 (serpin family E member 1)
- OPTN (optineurin)
- HMGB2 (high mobility group box 2)
- DEFB136 (defensin beta 136)
- TFEB (transcription factor EB)
- IL23A (interleukin 23 subunit alpha)
- CAMP (cathelicidin antimicrobial peptide)
- ADGRB1 (adhesion G protein-coupled receptor B1)
- SSC5D (scavenger receptor cysteine rich family member with 5 domains)
- TLR9 (toll like receptor 9)
- GSDMD (gasdermin D)
- ROMO1 (reactive oxygen species modulator 1)
- DEFB114 (defensin beta 114)
- LTF (lactotransferrin)
- DEFB128 (defensin beta 128)
- DROSHA (drosha ribonuclease III)
- IL17F (interleukin 17F)
- PYCARD (PYD and CARD domain containing)
- BPIFC (BPI fold containing family C)
- DEFB119 (defensin beta 119)
- IL12B (interleukin 12B)
- PRKD1 (protein kinase D1)
- NOD1 (nucleotide binding oligomerization domain containing 1)
- CTSG (cathepsin G)

Genes annotated directly: involved in, IBA; IEA (7):
A0A8I3Q0X8 BPI LALBA LBP P81709 TLR4 TNFRSF14

Further genes annotated to more specific terms (3):
DAO, F2, TREM1

Identifier: GO:0050829
Synonyms: defence response to Gram-negative bacteria; defence response to Gram-negative bacterium; defense response to Gram-negative bacteria
Parent terms: is a defense response to bacterium
Child terms with annotated genes: neutrophil-mediated killing of gram-negative bacterium (3)
